Nodular Lymphocyte Predominant Hodgkin Lymphoma
Homo sapiens, Enrichr library DisGeNET

Set type: genes associated with a disease
Resource: https://www.disgenet.org

Genes (31):
AICDA B3GAT1 BCL6 CFLAR CSF3 DUSP2 GATA3 GSTP1 IFNA2 IGH IL2 IL4 JAK2 JUNB KRT20 MS4A1 MTHFD2 NFKB1 NFKBIA NPAT PAX5 POU2F2 PTPN1 PVT1 REL
SGK1 SLC22A2 TNFAIP3 TNFRSF13C TNFRSF8 UGT1A1
